GO term: regulation of aerobic respiration
Species: Aspergillus nidulans FGSC A4
Database: Gene Ontology annotations
Description: Any process that modulates the frequency, rate or extent of aerobic respiration.
Identifier: GO:1903715
Parent terms: is a regulation of cellular respiration
Regulates: regulates aerobic respiration
Aspect: biological process
Evidence codes: IEA electronic annotation

Genes annotated directly (1):
- hapE (CCAAT-binding factor complex subunit HapE): involved in, IEA
